TDH2
Saccharomyces cerevisiae, YeastEnrichr library PPI Hubs BioGRID 2018

Set type: interaction partners of the named gene

Genes (88):
NAB2, CDC28, SSB2, ILV1, RAD50, RPN11, POL2, PUF2, VID30, LSM1, SAN1, EIS1, RAD51, YML053C, PMT1, SPT8, IMD4, TOM1, RPN10, FAT1, RVB1, NYV1, TRM732, RPN1, RPN3,
TAF6, PBS2, UBC, RAD17, RPP0, DHH1, UBP3, ULP2, SSE1, PMP1, SGF73, YEL023C, TAF9, PAT1, AAT2, MMS1, SWD3, TOF1, HYR1, ULA1, SPT7, GEM1, DSN1, MIC60, AHC2,
BRE5, GCN5, PUF3, GIS2, TEF1, VPS71, SUS1, RLP7, SSC1, KAR2, TAF12, SUP35, ACF2, GID7, SNF1, UFD4, HRD1, HSP82, TDH1, SBP1, PPH22, BUD7, POL1, MID1, RMP1,
HSC82, SGF29, ADA2, TAF5, ORC1, COX20, ULP1, YIG1, SPT20, SAM50, BFR1, VID24, CCP1
